Organism: Homo sapiens
Source: miEAA, TransmiR Transcription factors precursor

microRNAs (1314):
hsa-mir-3188, hsa-mir-1253, hsa-mir-193a, hsa-mir-26a-2, hsa-mir-4323, hsa-mir-3165, hsa-mir-4999, hsa-mir-4529, hsa-mir-3167, hsa-mir-12116, hsa-mir-6854, hsa-mir-6805, hsa-mir-421, hsa-mir-8074, hsa-mir-4315-1, hsa-mir-505, hsa-mir-6079, hsa-mir-4298, hsa-mir-6506, hsa-mir-4742, hsa-mir-8072, hsa-mir-548bb, hsa-mir-4696, hsa-mir-4632, hsa-mir-6089-2,
hsa-mir-139, hsa-mir-486-1, hsa-mir-652, hsa-mir-6752, hsa-mir-185, hsa-mir-106b, hsa-mir-6090, hsa-mir-887, hsa-mir-4771-1, hsa-mir-606, hsa-mir-3689b, hsa-mir-4690, hsa-mir-6807, hsa-mir-1262, hsa-mir-6811, hsa-mir-6767, hsa-mir-4472-1, hsa-mir-3909, hsa-mir-10398, hsa-mir-7706, hsa-mir-4515, hsa-mir-4440, hsa-mir-939, hsa-mir-4514, hsa-mir-6770-3,
hsa-mir-130b, hsa-mir-4299, hsa-mir-4741, hsa-mir-192, hsa-mir-6799, hsa-mir-4292, hsa-mir-1289-2, hsa-mir-6816, hsa-mir-4757, hsa-mir-5687, hsa-mir-6877, hsa-mir-18b, hsa-mir-4520-1, hsa-mir-5581, hsa-mir-1243, hsa-mir-3139, hsa-mir-5009, hsa-mir-3162, hsa-mir-593, hsa-mir-3152, hsa-mir-125b-1, hsa-mir-3926-1, hsa-mir-627, hsa-mir-219b, hsa-mir-1238,
hsa-mir-3117, hsa-mir-3179-4, hsa-mir-7111, hsa-mir-4451, hsa-mir-4660, hsa-mir-4499, hsa-mir-3133, hsa-mir-1302-3, hsa-mir-4701, hsa-mir-4677, hsa-mir-4422, hsa-mir-380, hsa-mir-765, hsa-mir-6779, hsa-mir-5708, hsa-mir-19a, hsa-mir-586, hsa-mir-1301, hsa-mir-200b, hsa-mir-3686, hsa-mir-492, hsa-mir-1302-7, hsa-mir-16-1, hsa-mir-4655, hsa-mir-4753,
hsa-mir-6868, hsa-mir-548as, hsa-mir-2110, hsa-mir-551a, hsa-mir-4434, hsa-mir-150, hsa-mir-10525, hsa-mir-4774, hsa-mir-5704, hsa-mir-1294, hsa-mir-548u, hsa-mir-6864, hsa-mir-1225, hsa-mir-16-2, hsa-mir-3614, hsa-mir-4530, hsa-mir-374a, hsa-mir-5088, hsa-mir-379, hsa-mir-34a, hsa-mir-6511a-3, hsa-mir-4721, hsa-mir-299, hsa-mir-3646, hsa-mir-3179-1,
hsa-mir-4703, hsa-mir-135b, hsa-mir-7156, hsa-mir-1307, hsa-mir-6781, hsa-mir-658, hsa-mir-3960, hsa-mir-548x-2, hsa-mir-6881, hsa-mir-5192, hsa-mir-4480, hsa-mir-140, hsa-mir-10399, hsa-mir-1287, hsa-mir-7854, hsa-mir-6857, hsa-mir-3943, hsa-mir-644a, hsa-mir-3935, hsa-mir-3689d-2, hsa-mir-7-1, hsa-mir-3129, hsa-mir-3128, hsa-mir-3179-3, hsa-mir-6769a,
hsa-mir-6083, hsa-mir-6755, hsa-mir-146b, hsa-mir-200a, hsa-mir-6777, hsa-mir-191, hsa-mir-128-2, hsa-mir-5787, hsa-mir-1293, hsa-mir-550a-2, hsa-let-7b, hsa-mir-497, hsa-mir-365b, hsa-mir-3199-2, hsa-mir-618, hsa-mir-6768, hsa-mir-6511a-1, hsa-mir-5587, hsa-mir-4424, hsa-mir-4783, hsa-mir-1206, hsa-mir-181b-2, hsa-mir-329-2, hsa-mir-4467, hsa-mir-6089-1,
hsa-mir-21, hsa-mir-4317, hsa-mir-1264, hsa-mir-4786, hsa-mir-7705, hsa-mir-935, hsa-mir-7152, hsa-mir-6817, hsa-mir-4306, hsa-mir-99b, hsa-mir-338, hsa-mir-6833, hsa-mir-3914-2, hsa-mir-548ar, hsa-mir-764, hsa-mir-181b-1, hsa-mir-1276, hsa-mir-6888, hsa-mir-661, hsa-mir-5193, hsa-mir-7976, hsa-mir-6716, hsa-mir-640, hsa-mir-4728, hsa-mir-1257,
hsa-mir-4531, hsa-mir-1298, hsa-mir-548au, hsa-mir-7843, hsa-mir-138-1, hsa-mir-4715, hsa-mir-1302-2, hsa-mir-4732, hsa-mir-128-1, hsa-mir-6731, hsa-mir-628, hsa-mir-1229, hsa-mir-6818, hsa-mir-4453, hsa-mir-6769b, hsa-mir-647, hsa-mir-3919, hsa-mir-665, hsa-mir-103a-1, hsa-mir-4285, hsa-mir-3679, hsa-mir-335, hsa-mir-3658, hsa-mir-199b, hsa-mir-1252,
hsa-mir-1255a, hsa-mir-502, hsa-mir-6844, hsa-mir-1234, hsa-mir-6865, hsa-mir-4473, hsa-mir-6798, hsa-mir-548v, hsa-mir-3649, hsa-mir-152, hsa-mir-4769, hsa-mir-1278, hsa-mir-1285-1, hsa-mir-378a, hsa-mir-8085, hsa-mir-4707, hsa-mir-6774, hsa-mir-4765, hsa-mir-4744, hsa-mir-30a, hsa-mir-1248, hsa-mir-3180-1, hsa-mir-195, hsa-let-7g, hsa-mir-6745,
hsa-mir-5090, hsa-mir-4672, hsa-mir-3651, hsa-mir-6812, hsa-mir-196b, hsa-mir-6789, hsa-mir-5703, hsa-mir-216a, hsa-mir-650, hsa-mir-634, hsa-mir-548aq, hsa-mir-6124, hsa-mir-6873, hsa-mir-4750, hsa-mir-7845, hsa-mir-1266, hsa-mir-6770-1, hsa-mir-10523, hsa-mir-1197, hsa-mir-921, hsa-mir-4795, hsa-mir-23c, hsa-mir-3689d-1, hsa-mir-9-1, hsa-mir-378e,
hsa-mir-550a-1, hsa-mir-4649, hsa-mir-642b, hsa-mir-4730, hsa-mir-7852, hsa-mir-3657, hsa-mir-6501, hsa-mir-32, hsa-mir-451b, hsa-mir-592, hsa-mir-96, hsa-mir-6796, hsa-mir-6515, hsa-mir-3918, hsa-mir-449a, hsa-mir-4511, hsa-mir-33a, hsa-mir-5092, hsa-mir-133a-1, hsa-mir-6780a, hsa-mir-5571, hsa-mir-4437, hsa-mir-365a, hsa-mir-20b, hsa-mir-5586,
hsa-mir-1236, hsa-mir-3178, hsa-mir-12119, hsa-mir-1181, hsa-mir-4633, hsa-mir-499b, hsa-mir-568, hsa-mir-24-1, hsa-mir-6778, hsa-mir-5091, hsa-mir-5011, hsa-mir-4653, hsa-mir-6808, hsa-mir-769, hsa-mir-3655, hsa-mir-4488, hsa-mir-3196, hsa-mir-6511b-2, hsa-mir-6743, hsa-mir-4427, hsa-mir-2861, hsa-mir-4796, hsa-mir-187, hsa-mir-6861, hsa-mir-450a-1,
hsa-mir-7110, hsa-mir-548ax, hsa-mir-3173, hsa-mir-4435-1, hsa-mir-938, hsa-mir-4281, hsa-mir-4680, hsa-mir-718, hsa-mir-9899, hsa-mir-3200, hsa-mir-4280, hsa-mir-3689a, hsa-mir-4731, hsa-mir-5087, hsa-mir-3944, hsa-mir-4657, hsa-mir-1233-2, hsa-mir-6862-2, hsa-mir-3180-5, hsa-mir-3134, hsa-mir-561, hsa-mir-3929, hsa-mir-12117, hsa-mir-4290, hsa-mir-6720,
hsa-mir-3159, hsa-mir-1912, hsa-mir-4709, hsa-mir-6780b, hsa-mir-1184-1, hsa-mir-5682, hsa-mir-5697, hsa-mir-3973, hsa-mir-3661, hsa-mir-5680, hsa-mir-1179, hsa-mir-626, hsa-mir-595, hsa-mir-4304, hsa-mir-7159, hsa-mir-6783, hsa-mir-92b, hsa-mir-499a, hsa-mir-548d-1, hsa-mir-484, hsa-mir-613, hsa-mir-873, hsa-mir-4799, hsa-mir-8082, hsa-mir-657,
hsa-mir-4691, hsa-mir-103a-2, hsa-mir-107, hsa-mir-4667, hsa-mir-1184-2, hsa-mir-876, hsa-mir-5698, hsa-mir-578, hsa-mir-556, hsa-mir-6754, hsa-mir-567, hsa-mir-330, hsa-mir-1291, hsa-mir-1256, hsa-mir-3621, hsa-mir-4762, hsa-mir-4485, hsa-mir-4645, hsa-mir-3654, hsa-mir-12135, hsa-mir-596, hsa-mir-937, hsa-mir-6751, hsa-mir-3610, hsa-mir-6869,
hsa-mir-8057, hsa-mir-6797, hsa-mir-6863, hsa-mir-4664, hsa-mir-6884, hsa-mir-6529, hsa-mir-4751, hsa-mir-6855, hsa-mir-550a-3, hsa-mir-1268b, hsa-mir-4637, hsa-mir-5187, hsa-mir-940, hsa-mir-5579, hsa-mir-6856, hsa-mir-4722, hsa-mir-6508, hsa-mir-4724, hsa-mir-548av, hsa-mir-6738, hsa-mir-12128, hsa-mir-4293, hsa-mir-3155a, hsa-mir-4726, hsa-mir-6850,
hsa-mir-7974, hsa-mir-3675, hsa-mir-5572, hsa-mir-4326, hsa-mir-3680-2, hsa-mir-4771-2, hsa-mir-3622b, hsa-mir-1227, hsa-mir-3613, hsa-mir-4498, hsa-mir-548at, hsa-mir-194-1, hsa-mir-7106, hsa-mir-25, hsa-mir-7107, hsa-mir-6759, hsa-mir-6760, hsa-mir-6132, hsa-mir-7114, hsa-mir-548ag-2, hsa-mir-5582, hsa-mir-4508, hsa-mir-503, hsa-mir-12126, hsa-mir-6848,
hsa-mir-554, hsa-mir-1245a, hsa-mir-5696, hsa-mir-548o-2, hsa-mir-1267, hsa-mir-4438, hsa-mir-9898, hsa-mir-4683, hsa-mir-203a, hsa-mir-744, hsa-mir-6810, hsa-mir-941-4, hsa-mir-6813, hsa-mir-6791, hsa-mir-6866, hsa-mir-6814, hsa-mir-3163, hsa-mir-3945, hsa-mir-942, hsa-mir-3936, hsa-mir-4496, hsa-mir-3126, hsa-mir-3921, hsa-mir-4503, hsa-mir-548am,
hsa-mir-4749, hsa-mir-548f-1, hsa-mir-34b, hsa-mir-6885, hsa-mir-579, hsa-mir-3659, hsa-mir-2467, hsa-mir-6511a-2, hsa-mir-3913-2, hsa-mir-1281, hsa-mir-3618, hsa-mir-758, hsa-mir-301a, hsa-mir-4800, hsa-mir-5700, hsa-mir-6815, hsa-mir-500a, hsa-mir-548h-2, hsa-mir-4279, hsa-mir-3124, hsa-mir-105-2, hsa-mir-3667, hsa-mir-4470, hsa-mir-3666, hsa-mir-3170,
hsa-mir-125a, hsa-mir-6879, hsa-mir-4458, hsa-mir-12114, hsa-mir-4476, hsa-mir-629, hsa-mir-4469, hsa-mir-6727, hsa-mir-7853, hsa-mir-19b-1, hsa-mir-4447, hsa-mir-548a-3, hsa-mir-326, hsa-mir-1284, hsa-mir-2277, hsa-mir-4512, hsa-mir-4520-2, hsa-mir-3115, hsa-mir-2681, hsa-mir-3189, hsa-mir-933, hsa-mir-144, hsa-mir-3941, hsa-mir-3202-1, hsa-mir-545,
hsa-mir-6765, hsa-mir-1273c, hsa-mir-6825, hsa-mir-590, hsa-mir-20a, hsa-mir-4436b-1, hsa-mir-6831, hsa-let-7a-2, hsa-mir-6842, hsa-mir-607, hsa-mir-451a, hsa-mir-5688, hsa-mir-6763, hsa-mir-619, hsa-mir-3154, hsa-mir-1226, hsa-mir-6889, hsa-mir-378h, hsa-mir-3176, hsa-mir-4641, hsa-mir-3934, hsa-mir-323a, hsa-mir-452, hsa-mir-4803, hsa-mir-3611,
hsa-mir-378j, hsa-mir-6084, hsa-mir-450b, hsa-mir-3682, hsa-mir-3180-4, hsa-mir-4756, hsa-mir-624, hsa-mir-548t, hsa-mir-3132, hsa-mir-10395, hsa-mir-5692b, hsa-mir-6839, hsa-mir-455, hsa-mir-6776, hsa-mir-4713, hsa-mir-591, hsa-mir-23b, hsa-mir-761, hsa-mir-639, hsa-mir-101-2, hsa-mir-3925, hsa-mir-3922, hsa-mir-4801, hsa-mir-2278, hsa-mir-6843,
hsa-mir-1296, hsa-mir-4448, hsa-mir-548h-5, hsa-mir-6075, hsa-mir-6772, hsa-mir-4723, hsa-mir-3174, hsa-mir-6502, hsa-mir-3160-1, hsa-mir-548b, hsa-mir-3680-1, hsa-mir-449c, hsa-mir-27b, hsa-mir-6792, hsa-mir-3182, hsa-mir-5684, hsa-mir-9-3, hsa-mir-1292, hsa-mir-4658, hsa-mir-3912, hsa-mir-1913, hsa-mir-6081, hsa-mir-4525, hsa-mir-604, hsa-mir-4441,
hsa-mir-4666a, hsa-mir-5010, hsa-mir-3678, hsa-mir-29b-2, hsa-mir-6823, hsa-mir-548l, hsa-mir-4477a, hsa-mir-3131, hsa-mir-4763, hsa-mir-648, hsa-mir-4522, hsa-mir-4316, hsa-mir-4519, hsa-mir-3198-1, hsa-mir-7844, hsa-mir-4695, hsa-mir-601, hsa-mir-7851, hsa-mir-941-2, hsa-mir-3942, hsa-mir-181a-2, hsa-mir-4256, hsa-mir-4307, hsa-mir-2052, hsa-mir-4764,
hsa-mir-711, hsa-mir-342, hsa-mir-4747, hsa-mir-362, hsa-mir-4802, hsa-mir-12121, hsa-mir-6730, hsa-mir-6739, hsa-mir-1255b-2, hsa-mir-6787, hsa-mir-4325, hsa-mir-548n, hsa-mir-3665, hsa-mir-1178, hsa-mir-5706, hsa-mir-4767, hsa-mir-544b, hsa-mir-26b, hsa-mir-450a-2, hsa-mir-6771, hsa-mir-6068, hsa-mir-4705, hsa-mir-1911, hsa-mir-8064, hsa-mir-664a,
hsa-mir-3185, hsa-mir-1537, hsa-mir-600, hsa-mir-106a, hsa-mir-5691, hsa-mir-4329, hsa-mir-4254, hsa-mir-4536-1, hsa-mir-3620, hsa-mir-6851, hsa-mir-1208, hsa-mir-429, hsa-mir-346, hsa-mir-1182, hsa-mir-551b, hsa-mir-488, hsa-mir-4517, hsa-mir-10397, hsa-mir-1972-1, hsa-mir-6860, hsa-mir-12115, hsa-mir-3916, hsa-mir-27a, hsa-mir-6793, hsa-mir-3619,
hsa-mir-124-3, hsa-mir-1233-1, hsa-mir-6756, hsa-mir-555, hsa-mir-1180, hsa-mir-597, hsa-mir-1302-10, hsa-mir-9902-2, hsa-mir-6828, hsa-mir-8058, hsa-mir-1183, hsa-mir-1302-5, hsa-mir-199a-1, hsa-mir-4671, hsa-mir-6862-1, hsa-mir-4320, hsa-mir-200c, hsa-mir-6125, hsa-mir-6800, hsa-mir-425, hsa-mir-1231, hsa-mir-3681, hsa-mir-548e, hsa-mir-5188, hsa-mir-1249,
hsa-mir-1469, hsa-mir-4534, hsa-mir-548k, hsa-mir-3938, hsa-mir-12132, hsa-mir-6788, hsa-mir-141, hsa-mir-124-2, hsa-mir-943, hsa-mir-6077, hsa-mir-4743, hsa-mir-659, hsa-mir-4673, hsa-mir-1237, hsa-mir-4428, hsa-mir-641, hsa-mir-5584, hsa-mir-181c, hsa-mir-12118, hsa-mir-4804, hsa-mir-4727, hsa-mir-637, hsa-mir-6890, hsa-mir-12136, hsa-mir-6510,
hsa-mir-5702, hsa-mir-4466, hsa-mir-6133, hsa-mir-6845, hsa-mir-6836, hsa-mir-3135a, hsa-mir-6131, hsa-mir-548aa-2, hsa-mir-4668, hsa-mir-15a, hsa-mir-4516, hsa-mir-4716, hsa-mir-151a, hsa-mir-4487, hsa-mir-571, hsa-mir-4740, hsa-mir-4644, hsa-mir-181d, hsa-mir-4760, hsa-mir-874, hsa-mir-1909, hsa-mir-766, hsa-mir-602, hsa-mir-4518, hsa-mir-6741,
hsa-mir-210, hsa-mir-4263, hsa-mir-8086, hsa-mir-3671, hsa-mir-3164, hsa-mir-7108, hsa-mir-30d, hsa-mir-4761, hsa-mir-8076, hsa-mir-7151, hsa-mir-1199, hsa-mir-4501, hsa-mir-10522, hsa-mir-630, hsa-mir-4322, hsa-mir-3153, hsa-mir-6775, hsa-mir-4735, hsa-mir-4659a, hsa-mir-4688, hsa-mir-148a, hsa-mir-877, hsa-mir-6784, hsa-mir-4748, hsa-mir-7855,
hsa-mir-2355, hsa-mir-30b, hsa-mir-4489, hsa-mir-3180-3, hsa-mir-378d-2, hsa-mir-4257, hsa-mir-941-5, hsa-mir-3116-1, hsa-mir-324, hsa-mir-8075, hsa-mir-7704, hsa-mir-6872, hsa-mir-12127, hsa-mir-621, hsa-mir-4776-2, hsa-mir-7150, hsa-mir-4457, hsa-mir-6887, hsa-mir-6838, hsa-mir-6717, hsa-mir-378i, hsa-mir-3186, hsa-mir-3689c, hsa-mir-1245b, hsa-mir-4301,
hsa-mir-6804, hsa-mir-1290, hsa-mir-181a-1, hsa-mir-6846, hsa-mir-4687, hsa-mir-4276, hsa-mir-548d-2, hsa-mir-153-1, hsa-mir-320e, hsa-mir-1184-3, hsa-let-7a-3, hsa-mir-6773, hsa-mir-5585, hsa-mir-3175, hsa-mir-6758, hsa-mir-6509, hsa-mir-1825, hsa-mir-3917, hsa-mir-548aw, hsa-mir-6740, hsa-mir-3085, hsa-mir-762, hsa-mir-3913-1, hsa-mir-4324, hsa-mir-3177,
hsa-mir-12122, hsa-mir-6785, hsa-mir-3136, hsa-mir-632, hsa-mir-4758, hsa-mir-4736, hsa-mir-5089, hsa-mir-4689, hsa-mir-1271, hsa-mir-33b, hsa-mir-6894, hsa-mir-1205, hsa-mir-8087, hsa-mir-1-1, hsa-mir-203b, hsa-mir-7973-2, hsa-mir-5692c-2, hsa-mir-760, hsa-mir-6516, hsa-mir-4315-2, hsa-mir-6073, hsa-mir-424, hsa-mir-423, hsa-mir-337, hsa-mir-4421,
hsa-mir-4308, hsa-let-7e, hsa-mir-1910, hsa-mir-548j, hsa-mir-1228, hsa-mir-6737, hsa-mir-4651, hsa-mir-6827, hsa-mir-8066, hsa-mir-611, hsa-mir-3908, hsa-mir-339, hsa-mir-574, hsa-mir-4523, hsa-mir-2909, hsa-mir-4513, hsa-mir-6875, hsa-mir-3179-2, hsa-mir-6858, hsa-mir-4754, hsa-mir-4435-2, hsa-mir-569, hsa-mir-3142, hsa-mir-4782, hsa-mir-6874,
hsa-mir-3684, hsa-mir-5000, hsa-mir-922, hsa-mir-4739, hsa-let-7i, hsa-mir-6086, hsa-mir-6822, hsa-mir-6500, hsa-mir-5006, hsa-mir-5093, hsa-mir-6840, hsa-mir-3181, hsa-mir-6747, hsa-mir-588, hsa-mir-501, hsa-mir-4266, hsa-mir-6744, hsa-mir-559, hsa-mir-542, hsa-mir-1224, hsa-mir-6733, hsa-mir-12130, hsa-mir-1539, hsa-mir-8059, hsa-mir-30e,
hsa-mir-3150b, hsa-mir-1207, hsa-mir-584, hsa-mir-1322, hsa-mir-1273h, hsa-mir-3130-2, hsa-mir-649, hsa-mir-4258, hsa-mir-4262, hsa-mir-4773-1, hsa-mir-4259, hsa-mir-3609, hsa-mir-17, hsa-mir-448, hsa-mir-4505, hsa-mir-548c, hsa-mir-4659b, hsa-mir-6070, hsa-mir-374b, hsa-mir-4779, hsa-mir-3939, hsa-mir-570, hsa-mir-2682, hsa-mir-3119-2, hsa-mir-4720,
hsa-mir-4745, hsa-mir-3648-2, hsa-mir-6512, hsa-mir-3190, hsa-mir-183, hsa-mir-4504, hsa-mir-6734, hsa-mir-194-2, hsa-mir-676, hsa-mir-4535, hsa-mir-7155, hsa-mir-148b, hsa-mir-6830, hsa-mir-340, hsa-mir-6753, hsa-mir-4793, hsa-mir-4725, hsa-mir-10a, hsa-mir-759, hsa-mir-4642, hsa-mir-7846, hsa-mir-4665, hsa-mir-635, hsa-mir-4733, hsa-mir-6757,
hsa-mir-10400, hsa-mir-615, hsa-mir-7703, hsa-mir-1302-11, hsa-mir-4777, hsa-mir-6786, hsa-mir-6821, hsa-mir-6871, hsa-mir-4638, hsa-mir-12129, hsa-mir-6847, hsa-mir-11401, hsa-mir-4674, hsa-mir-608, hsa-mir-6726, hsa-mir-7849, hsa-mir-6878, hsa-mir-885, hsa-mir-580, hsa-mir-548al, hsa-mir-623, hsa-mir-26a-1, hsa-mir-6514, hsa-mir-5583-2, hsa-mir-3662,
hsa-mir-4787, hsa-mir-6761, hsa-mir-598, hsa-mir-8063, hsa-mir-3529, hsa-mir-6824, hsa-mir-10394, hsa-mir-5189, hsa-mir-6165, hsa-mir-4536-2, hsa-mir-130a, hsa-mir-133a-2, hsa-mir-4420, hsa-mir-6806, hsa-mir-924, hsa-mir-6852, hsa-mir-3650, hsa-mir-4646, hsa-mir-218-1, hsa-mir-3171, hsa-mir-6870, hsa-mir-5194, hsa-mir-6742, hsa-mir-4755, hsa-mir-671,
hsa-mir-4797, hsa-mir-6876, hsa-mir-4500, hsa-mir-3195, hsa-mir-6835, hsa-mir-5690, hsa-mir-3143, hsa-mir-1908, hsa-mir-7157, hsa-mir-3122, hsa-mir-4794, hsa-mir-3714, hsa-mir-125b-2, hsa-mir-3166, hsa-mir-155, hsa-mir-1247, hsa-mir-6728, hsa-mir-6895, hsa-mir-1250, hsa-mir-6867, hsa-mir-4648, hsa-mir-5001, hsa-mir-4759, hsa-mir-188, hsa-mir-4734,
hsa-mir-4635, hsa-mir-491, hsa-mir-6795, hsa-mir-9718, hsa-mir-548ac, hsa-mir-19b-2, hsa-mir-3064, hsa-mir-6820, hsa-mir-4712, hsa-mir-1204, hsa-mir-708, hsa-mir-186, hsa-mir-320b-1, hsa-mir-6834, hsa-mir-345, hsa-mir-6080, hsa-mir-190a, hsa-mir-5047, hsa-mir-6732, hsa-mir-6511b-1, hsa-mir-8070, hsa-mir-2276, hsa-mir-146a, hsa-mir-3157, hsa-mir-8078,
hsa-mir-6832, hsa-mir-4766, hsa-mir-4692, hsa-mir-3180-2, hsa-mir-126, hsa-mir-3161, hsa-mir-5695, hsa-mir-663a, hsa-mir-3146, hsa-mir-5094, hsa-mir-3183, hsa-mir-2116, hsa-mir-132, hsa-mir-582, hsa-mir-3663, hsa-mir-4296, hsa-mir-1914, hsa-mir-4781, hsa-mir-6886, hsa-mir-1303, hsa-mir-4738, hsa-mir-29c, hsa-mir-4685, hsa-mir-145, hsa-mir-7113,
hsa-mir-363, hsa-mir-6829, hsa-mir-3677, hsa-mir-4780, hsa-mir-6849, hsa-mir-6729, hsa-mir-9-2, hsa-mir-153-2, hsa-mir-411, hsa-mir-1843, hsa-mir-361, hsa-mir-620, hsa-mir-4474, hsa-mir-1538, hsa-mir-28, hsa-mir-3158-2, hsa-mir-4442, hsa-mir-142, hsa-mir-581, hsa-mir-7856, hsa-mir-92a-1, hsa-mir-15b, hsa-mir-605, hsa-mir-93, hsa-mir-5588,
hsa-mir-4729, hsa-mir-5008, hsa-mir-7109, hsa-mir-6893, hsa-mir-6794, hsa-mir-548an, hsa-mir-10526, hsa-mir-3940, hsa-mir-4663, hsa-mir-3689f, hsa-mir-6802, hsa-mir-3125, hsa-mir-4521, hsa-mir-4260, hsa-mir-5003, hsa-mir-147b, hsa-mir-219a-1, hsa-mir-5004, hsa-mir-3692, hsa-mir-6782, hsa-mir-3689e, hsa-mir-575, hsa-mir-9983, hsa-mir-1288, hsa-mir-3127,
hsa-mir-4479, hsa-mir-30c-1, hsa-mir-8485, hsa-mir-4540, hsa-mir-3137, hsa-mir-1972-2, hsa-mir-5197, hsa-mir-664b, hsa-mir-7-3, hsa-mir-4698, hsa-mir-4449, hsa-mir-3121, hsa-mir-12125, hsa-mir-4710, hsa-mir-6748, hsa-mir-583, hsa-mir-3192, hsa-mir-301b, hsa-mir-5707, hsa-mir-6883, hsa-mir-4429, hsa-mir-6859-3, hsa-mir-548s, hsa-mir-101-1, hsa-mir-6790,
hsa-mir-6764, hsa-mir-4289, hsa-mir-34c, hsa-mir-609, hsa-mir-208a, hsa-mir-562, hsa-mir-6719, hsa-mir-24-2, hsa-mir-3120, hsa-mir-770, hsa-mir-6837, hsa-mir-193b, hsa-mir-548h-3, hsa-mir-454, hsa-mir-182, hsa-mir-638, hsa-mir-18a, hsa-mir-612, hsa-mir-149, hsa-mir-7162, hsa-mir-532, hsa-mir-4639, hsa-mir-9986, hsa-mir-1289-1, hsa-mir-3150a,
hsa-mir-941-1, hsa-mir-3193, hsa-mir-4700, hsa-mir-589, hsa-mir-1302-9, hsa-mir-4278, hsa-mir-9851, hsa-mir-6853, hsa-mir-137, hsa-mir-4706, hsa-mir-4785, hsa-mir-1302-4, hsa-mir-7112, hsa-mir-1915, hsa-mir-3184, hsa-mir-375, hsa-mir-6735, hsa-mir-6801, hsa-mir-660, hsa-mir-1976, hsa-mir-3201, hsa-mir-6803, hsa-mir-3616, hsa-mir-8053, hsa-mir-1258,
hsa-mir-6736, hsa-mir-4439, hsa-mir-6750, hsa-mir-4714, hsa-mir-7847, hsa-mir-767, hsa-mir-553, hsa-mir-212, hsa-mir-548ao, hsa-mir-548f-3, hsa-mir-4284, hsa-mir-196a-1, hsa-mir-576, hsa-mir-1306, hsa-mir-4297, hsa-mir-625, hsa-mir-3140, hsa-mir-1244-1, hsa-mir-3151, hsa-mir-4669, hsa-mir-6749, hsa-mir-4295, hsa-mir-558, hsa-mir-215, hsa-mir-6505,
hsa-mir-7161, hsa-mir-1286, hsa-mir-4482, hsa-mir-4654, hsa-mir-6841, hsa-mir-208b, hsa-mir-6826, hsa-mir-3148, hsa-mir-6819, hsa-mir-936, hsa-mir-6882, hsa-mir-6513, hsa-mir-564, hsa-mir-3605, hsa-mir-6762, hsa-mir-3145, hsa-mir-105-1, hsa-mir-941-3, hsa-mir-7848, hsa-mir-3198-2, hsa-mir-22, hsa-mir-643, hsa-mir-10393, hsa-mir-3065, hsa-mir-3691,
hsa-mir-320a, hsa-mir-6770-2, hsa-mir-320b-2, hsa-mir-3144, hsa-mir-3194, hsa-mir-4656, hsa-mir-3191, hsa-mir-4444-1, hsa-mir-614, hsa-mir-548z, hsa-mir-95, hsa-mir-616, hsa-mir-675, hsa-mir-10392, hsa-mir-3138, hsa-mir-3978, hsa-mir-6892, hsa-mir-7850, hsa-mir-6504, hsa-mir-190b, hsa-mir-5191, hsa-mir-5689, hsa-mir-6721, hsa-mir-4492, hsa-mir-6809,
hsa-mir-6766, hsa-mir-636, hsa-mir-3202-2, hsa-mir-6746, hsa-mir-8077, hsa-mir-4647, hsa-mir-1304, hsa-mir-6859-1, hsa-mir-8055, hsa-mir-224, hsa-mir-1343, hsa-mir-100, hsa-mir-5699, hsa-mir-3928, hsa-mir-449b, hsa-mir-422a, hsa-mir-6880, hsa-mir-1470, hsa-mir-1203, hsa-mir-577, hsa-mir-504, hsa-mir-4506, hsa-mir-10396a, hsa-mir-1200, hsa-mir-4775,
hsa-mir-3652, hsa-mir-12124, hsa-mir-329-1, hsa-mir-4678, hsa-mir-92a-2, hsa-mir-23a, hsa-mir-4681, hsa-mir-3158-1, hsa-mir-4270, hsa-mir-3615, hsa-mir-4784, hsa-mir-1277, hsa-mir-4443, hsa-mir-500b

microRNA set: MAX
